leucine biosynthetic process (GO:0009098)
Mus musculus, miEAA, GO Annotations indirect mature

microRNAs (3):
- mmu-miR-125a-3p
- mmu-miR-1936
- mmu-miR-712-5p
